GO term: costamere
Species: Mus musculus
Database: Gene Ontology annotations
Description: Regular periodic sub membranous arrays of vinculin in skeletal and cardiac muscle cells, these arrays link Z-discs to the sarcolemma and are associated with links to extracellular matrix.
Identifier: GO:0043034
Parent terms: is a cellular anatomical structure; part of myofibril
Aspect: cellular component
Evidence codes: IBA biological aspect of ancestor; IDA direct assay; IEA electronic annotation; ISO sequence orthology; ISS sequence or structural similarity; TAS traceable author statement

Genes annotated directly (20):
- Actg1 (actin, gamma, cytoplasmic 1): located in, TAS PMID:15194427
- Ahnak (AHNAK nucleoprotein): located in, IDA (part of skeletal muscle tissue) PMID:20833135
- Ahnak2 (AHNAK nucleoprotein 2): located in, IDA (part of skeletal muscle tissue) PMID:20833135
- Ank2 (ankyrin 2, brain): located in, IDA (part of cell of skeletal muscle) PMID:16292983
- Ank3 (ankyrin 3, epithelial): located in, ISO
- Cmya5 (cardiomyopathy associated 5): located in, IDA (part of cardiac muscle cell; part of heart) PMID:16407236; IDA (part of hindlimb musculature) PMID:18252718
- Dag1 (dystroglycan 1): located in, ISO; IEA
- Dmd (dystrophin, muscular dystrophy): located in, IEA; ISO
- Fxr1 (FMR1 autosomal homolog 1): located in, IDA (part of cell of skeletal muscle) PMID:15128702
- Homer1 (homer scaffolding protein 1): located in, IDA PMID:18268005
- Ilk (integrin linked kinase): located in, ISO
- Krt19 (keratin 19): located in, IEA; ISO
- Krt8 (keratin 8): located in, ISO
- Pgm5 (phosphoglucomutase 5): located in, IEA; ISO
- Sdc4 (syndecan 4): located in, ISO; IEA
- Smpx (small muscle protein, X-linked): is active in, IBA | located in, IDA (part of cell of skeletal muscle; part of soleus) PMID:11381084
- Svil (supervillin): located in, IDA PMID:12711699; IEA; ISO
- Synm (synemin, intermediate filament protein): is active in, IBA | located in, ISS; IEA; ISO
- Trpc1 (transient receptor potential cation channel, subfamily C, member 1): located in, IDA PMID:18268005
- Vcl (vinculin): located in, IDA (part of cell of skeletal muscle) PMID:15128702; ISO
